Organism: Canis lupus familiaris
Source: Gene Ontology annotations
Aspect: biological process
Evidence codes: IBA biological aspect of ancestor; IEA electronic annotation

Genes annotated directly (5):
- DDX52 (DExD-box helicase 52): involved in, IEA; IBA
- NOL11 (nucleolar protein 11): involved in, IEA; IBA
- NOP14 (NOP14 nucleolar protein): involved in, IEA
- TSR3: involved in, IEA
- UTP4 (UTP4 small subunit processome component): involved in, IEA

Genes annotated directly: involved in, IBA (4):
- LOC100856351 (40S ribosomal protein S19-like)
- LOC609886 (NHP2-like protein 1)
- RPS19 (ribosomal protein S19)
- TRMT112 (tRNA methyltransferase activator subunit 11-2)

Genes annotated directly: involved in, IBA; IEA (9):
A0A8I3PXJ2, LSM6, NOB1, RIOK1, RIOK2, RIOK3, RPS28, SRFBP1, WDR3

Further genes annotated to more specific terms (41):
- A0A8I3MSN1
- A0A8I3P6U7
- A0A8I3PC64
- A0A8I3Q8V1
- A0A8I3S4W9
- AATF (apoptosis antagonizing transcription factor)
- ABT1 (activator of basal transcription 1)
- BMS1 (BMS1 ribosome biogenesis factor)
- DCAF13 (DDB1 and CUL4 associated factor 13)
- DHX37 (DEAH-box helicase 37)
- FCF1 (FCF1 rRNA-processing protein)
- HEATR1 (HEAT repeat containing 1)
- KRI1 (KRI1 homolog)
- LOC100856611 (40S ribosomal protein S21-like)
- LOC119866623 (40S ribosomal protein S21-like)
- LOC119867648 (rRNA-processing protein FCF1 homolog)
- LOC610048 (pre-rRNA-processing protein TSR1 homolog)
- NAT10 (N-acetyltransferase 10)
- NGDN (neuroguidin)
- NOC4L (nucleolar complex associated 4 homolog)
- NOL10 (nucleolar protein 10)
- NOP9 (NOP9 nucleolar protein)
- PDCD11 (programmed cell death 11)
- POP1 (POP1 homolog, ribonuclease P/MRP subunit)
- PWP2 (PWP2 small subunit processome component)
- RCL1 (RNA terminal phosphate cyclase like 1)
- RPP40 (ribonuclease P/MRP subunit p40)
- RPS13 (ribosomal protein S13)
- RPS16 (ribosomal protein S16)
- RPS21 (ribosomal protein S21)
- RRP9 (ribosomal RNA processing 9, U3 small nucleolar RNA binding protein)
- RRS1 (ribosome biogenesis regulator 1 homolog)
- SLX9 (SLX9 ribosome biogenesis factor)
- TBL3 (transducin beta like 3)
- UTP20 (UTP20 small subunit processome component)
- UTP23 (UTP23 small subunit processome component)
- UTP25 (UTP25 small subunit processome component)
- UTP3 (UTP3 small subunit processome component)
- UTP6 (UTP6 small subunit processome component)
- WDR43 (WD repeat domain 43)
- WDR46 (WD repeat domain 46)

GO term: maturation of SSU-rRNA
Any process involved in the maturation of a precursor Small SubUnit (SSU) ribosomal RNA (rRNA) molecule into a mature SSU-rRNA molecule.
Identifier: GO:0030490
Synonyms: SSU-rRNA maturation
Parent terms: is a rRNA processing; part of ribosomal small subunit biogenesis
Child terms with annotated genes: maturation of SSU-rRNA from tricistronic rRNA transcript (SSU-rRNA, 5.8S rRNA, LSU-rRNA) (41); rRNA acetylation involved in maturation of SSU-rRNA (1)
